# MP_VENTRICULAR_TACHYCARDIA

Organism: Mus musculus
Source: MSigDB 2026.2.Mm, Mammalian Phenotype Ontology

rapid beating of the heart originating in an ectopic focus in the heart ventricle

Members (26):
- Acadvl (acyl-Coenzyme A dehydrogenase, very long chain)
- Asph (aspartate-beta-hydroxylase)
- Bag5 (BCL2-associated athanogene 5)
- Calm1 (calmodulin 1)
- Camk2n1 (calcium/calmodulin-dependent protein kinase II inhibitor 1)
- Casq2 (calsequestrin 2)
- D830005E20Rik
- Des (desmin)
- Gja1 (gap junction protein, alpha 1)
- Hrc (histidine rich calcium binding protein)
- Kcne3 (potassium voltage-gated channel, Isk-related subfamily, gene 3)
- Kcne5 (potassium voltage-gated channel subfamily E regulatory subunit 5)
- Myh6 (myosin, heavy polypeptide 6, cardiac muscle, alpha)
- Nos1ap (nitric oxide synthase 1 (neuronal) adaptor protein)
- Obscn (obscurin, cytoskeletal calmodulin and titin-interacting RhoGEF)
- Ppp1r13l (protein phosphatase 1, regulatory subunit 13 like)
- Rangrf (RAN guanine nucleotide release factor)
- Rapgef4 (Rap guanine nucleotide exchange factor (GEF) 4)
- Rbm20 (RNA binding motif protein 20)
- Ryr2 (ryanodine receptor 2, cardiac)
- Scn3b (sodium channel, voltage-gated, type III, beta)
- Scn5a (sodium channel, voltage-gated, type V, alpha)
- Sp4 (trans-acting transcription factor 4)
- Tbx5 (T-box 5)
- Tecrl (trans-2,3-enoyl-CoA reductase-like)
- Tnnt2 (troponin T2, cardiac)

Exact source: MP:0008950
